InterPro Predicted Protein Domain Annotations
Organism: Homo sapiens
Source: Harmonizome
Protein domains predicted for gene products based on sequence similarity to known domain signatures

## Coiled-coil domain-containing protein 14
Genes: CCDC14

## EBP50, C-terminal
Genes: NHERF1, NHERF2

## AJAP1/PANP, C-terminal
Genes: AJAP1, PIANP

## Glycine N-acyltransferase, N-terminal
Genes: GLYAT, GLYATL1, GLYATL2, GLYATL3

## Formiminotransferase catalytic domain
Genes: FTCD

## Uncharacterised protein family SERF
Genes: SERF1B, SERF2, ZNF706

## Peroxin 13, N-terminal
Genes: PEX13

## Ly49-like N-terminal
Genes: CLEC12B

## Citrate synthase, eukaryotic
Genes: CS

## 6-pyruvoyl tetrahydropterin synthase/QueD family protein
Genes: PTS

## Zinc finger protein Gfi-1b
Genes: GFI1B

## Cytochrome b-c1 complex subunit 9
Genes: UQCR10

## NUDE protein, C-terminal
Genes: NDE1, NDEL1

## MICAL-like protein 1
Genes: MICALL1

## Ski-related oncogene Sno
Genes: SKIL

## Ribosomal protein S29, mitochondrial
Genes: DAP3

## Interferon-induced protein with tetratricopeptide repeats 2
Genes: IFIT2

## LEM-like domain
Genes: TMPO

## Synaptotagmin-like protein 3
Genes: SYTL3

## Spo11/DNA topoisomerase VI subunit A
Genes: SPO11

## Tetratricopeptide repeat protein 8
Genes: TTC8

## RAVE complex protein Rav1 C-terminal
Genes: DMXL1, DMXL2

## Lysozyme-like protein 6
Genes: LYZL6

## Transmembrane protein 176A/B
Genes: TMEM176A, TMEM176B

## Enolase
Genes: ENO1, ENO2, ENO3

## Ku70/Ku80 C-terminal arm
Genes: XRCC5, XRCC6

## Zinc finger, TTF-type
Genes: ZMYM1, ZMYM5, ZNF862

## Bone morphogenetic protein 3/3B
Genes: BMP3, GDF10

## Cytochrome c oxidase, subunit Va/VI
Genes: COX5A

## Aspartyl-tRNA synthetases
Genes: DARS1

